# Basophil Peripheral Blood Human

Organism: Homo sapiens
Source: Enrichr library CellMarker 2024
Set type: marker genes of a cell type
Resource: http://bio-bigdata.hrbmu.edu.cn/CellMarker/

Genes (9):
CD69 CLC CPA3 ENPP3 FUT4 GATA2 IL3RA KIT MS4A2
